Transcription factor: PMEPA1 (prostate transmembrane protein, androgen induced 1) (part 5 of 5)
Species: Homo sapiens
Database: TFLink, small- and large-scale evidence

Targets, continued:
SNCAIP, STEEP1, IFI44L, ADORA1, PPOX, ATPSCKMT, CCT7, ZNF648, SLC30A2, ZNF492, TBC1D7, KLRG1, DACH1, DSCAML1, ATF2, THSD7B, NUDT17, EYA4, POLG2, GJA1, TGM1, MRPL16, PCBP3, PCDHB8, MRPL50,
RSRC2, SMURF1, KLF4, POM121L12, UCK1, SNX20, FANCL, ZNF423, KCNJ8, CHTOP, TRAV23DV6, TNRC18, NADK2, GDF2, SSR2, ATRAID, SVIL, COA1, PTGFRN, MAMDC4, CCDC66, CASC3, NES, IGLV5-52, CHID1,
RUNX1, CATSPERH, KCNA5, ZNHIT2, CYP27A1, SYT11, ZDHHC14, RSPH6A, ZNF230, ZFP28, ADAMTSL5, ZFP91-CNTF, KRTAP5-10, SLC16A8, WARS1, LINC02898, ZNF253, PCP2, MARCHF9, IGSF21, PCDHGB6, EPB41L2, SLURP1, CALCOCO2, MARCHF7,
USP3, LAMTOR4, JPH4, MOCS3, TMEM54, ZFAND5, ZNF92, ALDH1B1, NKAPL, ATXN7L3B, DNAI3, UNC5A, ATP6V0D1, FAM53A, CELF3, GALNT16, TGS1, SFTPA1, RABL6, FSTL3, MRFAP1L1, CIMAP1B, C1RL, INPP5F, CCDC43,
ZMYM4, COG5, DNAH11, MYZAP, HNRNPL, SNX22, LOC114841037, S100A11, ANTXR1, BAP1, NUGGC, ZNF414, SLC12A6, GRK1, MOGS, PNPLA2, TMTC4, SNX29, CDH2, LEFTY1, ITPRIPL2, TINAGL1, RAB8A, SLC25A23, VPREB3,
SPTLC3, PSMD3, MON1A, EIF2S2, PIAS1, SPATA18, GPR173, MSRB3, ZDHHC2, CDHR1, AVP, KDM5C, GPA33, TLCD3B, TLE5, OTULINL, SYTL5, ATXN1, MPHOSPH9, ERVV-1, POMP, TNFAIP8, REM2, PDX1, ELF2,
DBNDD1, CAMKV, TALDO1, SCAMP1, STK4, ATP2B4, TAF5, TTLL7, LAMTOR1, FBXO45, NRCAM, GDF5-AS1, HSPA9, GFOD1, TULP4, OCSTAMP, NPL, GNAQ, LMCD1, MPP2, HOXA5, ZBTB42, HORMAD2, BCAS3, PAFAH1B3,
RHBDL3, SYCE2, PRSS41, HEPN1, KLHL31, RAET1G, TTF2, RHBDD2, SFXN1, CLDN18, RABGGTB, SLC22A3, VGLL3, DDX46, MAP1A, TM2D3, CHD7, FBXL17, ZFTRAF1, RGS20, ACYP1, DHX9, S100A7P3, HAND2, NUDT16,
DIP2C, MIEN1, KRT73, MTNAP1, CEP135, AQP6, SRP14, PGAM1, POLE2, RBM14, ESRRB, GCN1, SYK, MALL, TRIM55, CYRIB, ZDHHC20, DOK2, ABHD13, MSX2, WDR75, RTN4, DDX50, KLRG2, CFAP46,
PRMT7, HIP1, ZBTB1, CELF4, PMPCA, LCORL, ERVK3-1, LPCAT3, C3orf49, GM2A, KIAA0319L, TMEM128, POLR1G, CDX2, CYP4F2, MYL2, VEZF1, RASGEF1A, GMPR, TMEM35B, FAM111B, ARNT2, RAPGEF1, LDAH, IL22RA1,
HOXB8, RAB3D, PAG1, FOSL2, TRAJ61, SLC35F1, PCDHGB2, KLHDC10, TRPM2, C16orf90, TNRC6C, DTX4, PRSS27, NFKBIB, MYO1F, RABGAP1L, PPP1R9B, ENTPD8, EDDM13, TENT5C, BRWD1, ZFYVE21, LAX1, RCBTB1, PEDS1,
SCAPER, MPI, TRIM67, SAE1, MTHFS, C18orf32, OCIAD2, ZNF529, TMEM232, RABGAP1, SMG5, METTL25, BECN1, TRIM58, H2AC7, RHO, SLC34A3, IGKC, IGFBP7, MTA1, CXCR1, ANGPTL2, ZBTB45, GADD45G, ME3,
SH3GLB1, PNPLA7, TSFM, TLCD4, GYS1, IL10RB, LUC7L3, EFCAB14, ZMYND15, TEKT2, CELA1, XPNPEP1, PPP4R3C, HOXB9, DPP9, METAP2, BIN1, CREB5, SEPSECS, EIF5A2, MFSD8, RBMX2, KLHDC9, IARS1, COMMD8,
TMEM190, GPR27, TTC19, ZNF117, LRAT, CASK, C5orf63, OSBPL1A, NUB1, HOXC10, UCHL3, PLAC1, NFATC3, AP1G1, MKRN2OS, LPIN2, ATP4B, TERF2IP, ZHX2, ZNF395, LCA5L, ZNF234, FAM120A2P, ELL3, HES3,
GALE, DHRS4, IL27, PPP1R3F, KISS1R, POLDIP3, LYG2, PHC3, PCDHB10, GTSE1, PRX, SDC3, FOXA3, FAAH2, BCR, POLR1C, ZNF417, SLC35B4, C15orf62, THOC6, PABPC1L, GBA2, GJB5, SYNGR2, SH3PXD2B,
CCDC102A, CXCL2, RMI1, GRM4, GATD1, PIGC, SSBP2, LRRC4B, NIN, ATP10D, AMPH, DCC, PTP4A2, JMJD4, PRDM11, PELP1, ENTPD4, NDUFB9, FBXO46, SLC38A8, SLC22A4, LEFTY2, CFAP418, SLC44A2, ALG9,
RMDN3, ARL3, TIGD2, INSYN2B, SGSM2, FBXO3, TGFA, SOCS1, GDPD3, DROSHA, ALKBH2, PACSIN2, SLFN12, MRPS18C, ADAMTS15, HEPACAM2, PFDN4, CUEDC1, GABRQ, ECI1, TTC21A, CEP85, AMER3, CRYGB, DNAJB9,
SLC25A13, ADAM22, ARHGAP39, PXK, ANK1, TRAV13-2, RALGPS2, SLIT2, HUS1, KLHL40, PKD2, GDF7, PAPPA, ORC3, PRRT2, AKIRIN2, MRAP2, TBC1D8, PIK3R4, C4orf46, CXCR6, FAM3B, FBXO48, FAM217B, CANT1,
PSMB1, SYNE3, CSF3R, GOLIM4, NLRP3, LBHD2, FBXO44, HYCC1, NOAZFP, EIF2B4, INF2, CIAO2B, AREG, TBX10, CPZ, HSPA12B, CMTM7, MADCAM1, TEX29, ACTR3C, SPATA31E1, EGFL7, ANGPTL4, MAP4K2, CAPN10,
CEP70, MEX3D, KHK, CD82, PHOSPHO2, SCOC, WNT6, SLC25A17, ECEL1, SRSF12, WRNIP1, GET4, ETV2, SMOC2, ZSWIM6, RAB5C, CDH4, SLC2A2, IL18BP, ETNPPL, CHRND, KCNK3, PMS1, TRIM14, MARK1,
DAZAP1, ADAM30, GAR1, SLX4, ZNF564, ECSIT, MANSC1, CHCHD7, RBM34, SERGEF, CCDC188, PBXIP1, RPL35A, BIN2, THOC1, MAF, XPR1, ALKBH6, TRAV26-2, SIGLEC8, MYO1D, BTBD8, RHOQ, MIA3, CAND1,
MRPL34, COL8A2, MRPL14, FAM43B, LMBRD2, YTHDF1, EID3, CHST5, SENP1, POP1, ACSL4, CCM2L, PRKD3, MYL6B, ZNF599, AGTRAP, VTN, PLAT, TGM2, SCARB1, SLC50A1, TRAIP, TBL1X, STYX, COL12A1,
HIGD1C, KIFC2, SLC25A15, ARHGAP24, TEX9, CIMIP2C, ZNF440, EMP3, ESYT1, XKR4, VGF, CCNYL1, GRIN1, EPSTI1, MRPL17, FIGLA, KLC2, SLC26A1, NECAB1, FBXL19, ARID1A, MOSPD2, KCNJ12, DCAF12, TUBGCP6,
UBE2Z, MTARC2, TMPRSS11F, MRPL47, RCN3, OAS2, DOCK10, MRPL3, ZNF582, LTBP1, NCOA2, ZMYM3, RAB11FIP4, BTNL8, TMX4, WWP1, SLC25A27, ZNF484, SPSB4, SLC26A4, IL12RB2, PYGM, RHOC, STARD3, MLF1,
BUD31, ASTN2, SIRT6, C19orf81, GARNL3, C1QTNF4, HNRNPH3, UBE2O, HECW1, TMEM11, ZG16, FANCI, GAD1, KLF10, ACRBP, TMEM182, CREG2, FOXS1, FCN2, ZNF275, CTHRC1, ANKRD42, NATD1, GOPC, ABCD4,
AHDC1, TLCD5, SLCO3A1, TMEM61, RD3, ANXA6, CHPT1, FBXO22, ANKRD54, RAB24, NAE1, WFDC12, RAB33A, TRABD, NOCT, RTRAF, TSLIG3B, REXO1, NCOR2, ZNF263, KLHL21, HDAC5, JADE3, ZNF266, MIX23,
MBD5, UIMC1, MEI1, PUSL1, PDE1B, DIS3, CD6, TAFA5, LAMB1, DPEP2NB, RNF2, RBFOX1, NPC2, TNFSF9, GAN, TMEM275, BBS5, NT5C1A, CCNE2, PLAA, PHLDB1, EPM2AIP1, TLDC2, LONRF3, NPFF,
DHRS7C, GPX3, KCNK17, MYOM3, CCDC107, BOLA1, PREPL, SMKR1, ZNF25, ITGB1BP1, CIC, CLCNKB, GALNS, SLC22A12, DLAT, AGFG1, CFAP298-TCP10L, NSG2, TMBIM6, ELOVL7, SPSB3, FIGNL2, KCNN4, PBRM1, MRPL39,
CSF1, TTC7B, PCDH15, STK17A, KAT8, IDNK, FHIP1B, NHSL2, SMTNL2, VAPB, MMP15, MYO18B, CA8, HMGCR, PAX3, ALOXE3, OR5C1, ZC3H18, FGF8, NCR3LG1, RORA, TM4SF5, KANTR, BCL2L11, SIN3A,
EIF3I, ZNF367, ZNF223, SLC12A5, TMEM167A, TMEM181, SOCS3, LRRC8A, VCF2, TCTN3, PSMB4, RSPO3, PPIA, ZNF525, HSPA6, CATSPER1, GCGR, MIOX, ZNF433, SEC22B, SLC4A3, VKORC1L1, RLBP1, IL15, RUVBL2,
UBE2Q1, CACNG3, TMA7, RP2, HAX1, ARL4C, ADGRL4, AKT1, TMEM132D, FGFR1, ABHD17C, H1-1, NIBAN2, YARS1, NR2F6, SKIDA1, TBXA2R, BTBD10, ZMYND12, TIMM8B, KLHL33, BRK1, PDS5A, COX7A2L, IFIT1,
RTL10, OR10H5, GALNT15, CLPB, WDR86, MZT2B, ZFP41, HMSD, CIRSR, PPARD, RBX1, ZNF718, SLC6A9, CLDN3, GAL3ST3, NEFM, RNF111, BIVM, EPHA7, TSSC4, MYRF, BCL7A, RECQL, BNIP3L, PDE3B,
SCRT2, MEGF10, APOOL, H1-6, GPCPD1, AGFG2, NSG1, SUMO2, NRIP1, MUC17, RBIS, PPP1R36, GPHB5, IARS2, EAF1, RAB42, NSD3, ITGB3, GSX1, TADA3, EIF6, ADAM19, SATB2, TNFRSF12A, C19orf38,
ZNF493, LEPROTL1, STX18, RAET1L, SLC35E2B, TCP11L1, DNAJC25, ZSCAN22, PIP5K1C, SPATA33, SYCP1, AVEN, TWF1, HBQ1, MYO9B, TCOF1, HPSE2, CIDEA, H2AC25, IGFBP5, PROKR1, MKNK1, PDGFRA, SHROOM2, C1QL2,
TSPAN17, VLDLR, EMC7, PRR12, H2BC14, EPS8L2, FNDC8, LZTFL1, C17orf75, ABHD12, ROR2, FBLN7, MLKL, SVBP, ZNHIT1, ZDHHC9, CNTN1, DRC11L, LMAN2, DMRT3, RPL6, CBFA2T2, LGI3, CFAP410, STRADA,
TET3, SCAF11, EPHX1, HOXD10, FXYD4, EIF4EBP1, BPI, FCSK, PET100, TAF1B, NASP, ELFN2, C11orf97, DNMT3L, NPHS2, UTP6, HERC6, RIC1, DDX20, DENR, DGKE, ABI1, B4GALNT4, STRN3, TMEM215,
PPTC7, SLA, DEPDC7, CD207, ADAM9, SEZ6, EGR3, ODAD4, CES2, FTHL17, MGST3, TMEM108, NEUROD1, CLEC4F, MNMIP1, ALDH3B2, TMEM165, FHOD3, ZSCAN26, DDI1, APOBEC2, PRRG2, ELMO1, GFAP, MST1R,
FXYD1, SPAAR, ATP5MF, KNCN, TMEM129, PCYOX1L, MRPS12, PCBP4, TSLIG3C, MPHOSPH10, FETUB, OR2V1, RABIF, CNPPD1, ZNF569, CHCHD2, SCPEP1, UCKL1, TSPOAP1, DCTN5, TONSL, FRMD1, ALDH16A1, SDR39U1, NACC1,
SLC13A5, PRRC2C, TMEM64, CELF1, LHPP, HHEX, CYC1, CLPTM1, TMEM105, ZNF419, SNF8, SPAG17, FAM131A, MTSS2, EED, LRRC24, CHCHD3, TMEM273, ANKRD13D, CDC40, ABCB6, UBE2G1, ASB13, TBX21, IL21R,
SMIM41, BACH2, GPR3, TMEM68, CEP350, RAET1E, GDI1, ASB8, HSF2BP, TNFRSF1B, SIN3B, TMOD1, EFR3A, BOLL, ZFP37, IPO7, CFL1, LOC400499, TSC22D2, EFNA5, RARG, RASA3, FAM228B, PRKACA, SH3TC1,
CTRC, GNAI2, GLRA1, BOP1, ZSCAN5A, TRIM62, STXBP3, GPAM, ACTN1, PSMD13, ANKRD62, SCN3A, ATP6V0C, NADSYN1, MYH10, CFAP263, NOD2, ORC1, SERPINA5, NPY5R, GNA12, GINS3, RIMS3, SDAD1, NENF,
EIF3D, EML2, CDC25A, SRSF4, MBLAC2, ZNF576, RAB4A, SLC9B1, TMPRSS12, SNX19, CDIP1, MSI2, ALG2, INIP, KCNMB4, MRPS16, SPATA2, SCLT1, SLC33A1, RTN4IP1, CRBN, OSBPL3, ZNF106, PEX26, GNB5,
RNF115, SRP54, ZFP2, ANKRD13A, RPL36AL, LAMTOR3, SELENOV, ACP3, ADIG, SLC25A34, MED23, QRSL1, ENPP3, VAV2, RARS2, ABR, ZFP3, MTM1, MAN1A2, STK39, ZBTB44, DRAM1, LRP6, LIME1, HOXD11,
TPPP2, DUOX2, TMEM150C, ZNF695, ENKD1, RPS8, ARHGEF17, MTDH, LRRC47, SYDE2, TCL1A, SRPRB, UGT1A6, FIMP1, EMC4, SOX2, ALPL, TUFT1, LTBP4, CAMK2A, ACP6, NKAPD1, ATOSA, MGAT4D, IFI16,
CCNO, CTSG, FIP1L1, LETM2, CSGALNACT2, CIZ1, HAVCR2, KCNK15, CEACAM7, LLGL2, ZNF584, RRP9, NKPD1, MAPKBP1, TMEM265, VPS26A, MSRA, IMP4, ATAD3B, CYS1, INSIG2, NRXN2, HAVCR1, RPS27A, TAF1,
FAM229B, MAP1LC3A, RFX2, EFCAB12, SRP68, TMEM170B, TPI1, ST6GALNAC5, TRIM6, LHFPL3, PIGL, FUT9, PINK1, ZNF860, LHFPL6, CILP, TTC36, GHITM, TMEM269, RDH11, YIPF6, TTI2, GPN1, KRTAP7-1, TC2N,
KIRREL2, RPSA, KRT4, MRC2, ATG4A, ZNF780B, ORC6, VENTX, ACKR5, WDR33, MTMR4, IER2, SYPL1, SDK2, NDUFAF7, RNF130, HDAC7, CYP39A1, SREK1IP1, TM4SF18, UPP2, FNDC3B, ARHGEF4, OSGIN2, HSPB2-C11orf52,
FRAT2, TRAV3, SEL1L3, MTTP, SEC24A, THBS1, SH3PXD2A, SEMA3E, CDK4, ABRAXAS2, CD27, EHBP1, ZNF467, NDUFB8, SPR, KLHL18, ACBD7, TSR3, BMAL2, ELOVL2, IL17REL, MED13L, ADD2, C9orf85, MAZ,
MINDY2, SEPTIN12, GPR39, EML1, TAF6, PEX6, GIMAP8, TMEM115, PTPN18, COL6A1, UBR4, SEMA3B, TIMCC, SMPDL3B, KLHL7, EML6, ZNF581, DNAJC15, AGBL1, FBLN1, PDCD2, CCDC85C, PDE4C, CEACAM19, AKAP5,
RNF213, SRCAP, LRCH1, VWA1, GOLT1B, CCDC22, ADH5, CACNA2D2, GRK2, RPGR, MNAT1, VWA5B1, CPNE2, SLC28A3, TSPAN18, COX7C, FOSB, NAA25, TEX12, CHURC1, SMUG1, SAP30, CCDC120, CNOT8, FGD2,
SERPINA11, MT1E, PALB2, ZNF318, MON2, ERGIC1, UBAP2, PRDM16, RNF151, CGREF1, SLC25A41, KAT6B, LAG3, ZCCHC12, ADAT2, PYGL, MATCAP1, CHN1, ZNF324, BLNK, UTP23, TBC1D9B, CIMIP2B, RBM4, CCER2,
ENSA, ZNF200, ICAM4, ETV5, PASK, LRRC9, TAL1, SYCE1L, CYP26C1, PCDHB5, C2CD2, HELLS, ADORA2B, ZNF749, RAB7B, MOXD1, DCAKD, TRIB2, CHST10, KLHL42, KCTD4, CLBA1, CNGA1, IQGAP2, ZKSCAN8,
SOHLH1, ZNF181, MKI67, MANBA, TNFRSF10D, MCM10, SIGLEC14, GPRC5C, LCN15, INSYN2A, RPA1, CYP24A1, ZNF177, THEM4, DAG1, GPAA1, LMTK1, ATP2A1, SMIM7, TLR6, CUL2, GOSR1, NRAS, LUZP1, XKR6,
KMT5A, TTPA, RAP1GAP, RAB9A, KIF15, CKM, TTLL8, PHKA2, ANXA2, MAP2K4, FANCG, MRNIP, STPG4, SQLE, ALKBH1, UPF3A, SLC25A43, RPL39, PAQR9, TREX2, DOCK9, RPL13A, STAG1, METTL2A, ZBP1,
LTAP1, FSCN1, SEMA3C, VTA1, SGCE, GNPDA2, DDO, ADCY3, MBTD1, APOE, CRHR2, ZNF605, PER1, EI24, TM7SF3, ZNF354C, KCTD21, TEDC1, MICALL1, WDR53, TRIB1, TNPO3, CREB3L3, BLTP1, TBC1D24,
GPRIN3, SMIM10L2B, RIPK4, DRC10, SLC22A11, DLG2, ZNF628, PCK1, ING2, APTX, DDX10, EPB41L4B, AFF3, DDOST, S1PR3, ZNF575, SELENOK, PPHLN1, EHMT1, FAM107B, AGBL4, TCP1, PPIL3, KIF3A, KMT2C,
ADAMTS10, MVD, PPP1R3D, TMEM42, PPP1CA, NAV1, ABCC12, AKNA, NOL12, ZIM2, LCN10, BTBD18, C3orf85, SCGB2A2, LIPC, CLDND2, FXN, VSTM2A, DUOXA1, ABRACL, ZNF687, ERI2, ZNF665, CCT6B, WDR59,
MATN4, NBEAL2, NIPAL2, RANBP3, GRTP1, AKAP12, TBC1D32, TMEM101, GAS6, UTRN, LRRIQ3, TEF, LIN7B, HERPUD1, SKOR1, RAB11FIP1, MRPL54, ITGA5, TUBA1B, SNRPD1, MARCHF4, NEURL4, SPATS2L, HIC1, SOX15,
PRPF40A, IPO9, CCDC180, COMMD3-BMI1, ROBO4, OTP, ZDHHC4, SPACA4, KLF6, USP42, KHDC1, TMEM59, CPOX, ZFP36, DLX4, TYRO3, CARINH, CHRNA2, LSM11, UGT3A2, GID4, TMEM203, CHRNA5, YPEL5, ARK2N,
MAPK8, GLIS1, FITM2, DCDC2, KIAA0232, TUBB2A, TERF1, FANCA, SCMH1, NOL4L, CASP7, ITPKC, CYP26B1, NQO1, AMD1, SMC2, SPATA32, MGAT4B, GHR, AKT2, UBXN10, RTTN, VAMP5, SYTL4, PLCB2,
DPY19L4, CXCL12, RHOBTB1, PCDHGC4, OTOF, ID2, LDLRAD3, XRN1, ABHD12B, PEX39, MSI1, CAPN11, PSD2, ZNF226, SMIM15, SCGB1D4, ESRP1, CCDC140, FDX1, ZNF572, ZER1, IL1R2, TTL, MANEA, GNB1L,
PELI1, CHPF, MRPL9, ZNF394, ZNF184, TTC1, PCDHB6, SYBU, RND2, RAPGEF2, RRAGD, CSNK1E, PIM3, ZNF726, FTCDNL1, CFAP100, KCNN3, AADACL3, SAMD4A, RAB44, NDUFAF2, CYP27C1, CHGB, PDK2, TICRR,
RAMP1, FSD1L, ZNF774, PCDHB9, ATAD3A, IGLV4-3, TANGO6, HOXA9, USP14, MED31, GNMT, KAT6A, METTL5, NUMBL, ZNF704, MEF2A, DMBX1, NTRK1, POMC, SLC16A6, FOXE3, ARV1, RHBDD3, TRIM54, RBM38,
ATP2A2, ADD1, SMCHD1, NSA2, RNF182, NSD2, RAB29, KIF21A, ASB10, NOTCH2NLA, EVC2, PIAS3, VAPA, INKA1, CTNND1, SERPINC1, LAMP3, SPTLC1, KIF2B, NPM3, TARBP1, THYN1, CYP2E1, HAUS6, LIAS,
GET3, RBM24, NCOA7, MAB21L1, PARP4, SNURF, STX17, ATP13A2, PTPN7, ADGRF2P, XBP1, MED13, B3GALT6, PPM1J, OSR2, NKX1-1, CXXC1, DTX3L, KRTCAP2, ASAP1, PPIF, PHF6, HIRA, ONECUT2, ANGPT1,
HES2, ZP1, DEPDC1B, KRTCAP3, PLCB4, PNMA2, OR6A2, PLCD4, NIPA2, PDHA1, CDC50A, UQCC5, MLXIP, CNRIP1, ATP2B2, PCDHGA2, CORO2A, LHX3, SLC7A5, SATB1, MARCHF5, RPS23, ADAM12, WDR20, NGB,
SRP9, CABLES2, SLC12A1, C14orf39, CYB5D1, TIPIN, GRHL3, BTBD19, PDZD8, RNF227, TXNL4A, SYAP1, GALNT10, ASPM, CTSE, DHH, ZNF41, KCTD8, NET1, CCDC97, NAT2, C19orf47, THAP5, ECT2L, PKDCC,
CFAP90, SLC7A9, NEMF, FAHD2A, ST3GAL3, BAIAP2L1, PEX5, C8orf58, ZBTB33, SLC68A1, GPR19, NPC1, TRAPPC6A, POU2AF1, EIF2AK2, FAM241A, HSPA4, NFU1, FKBP1A, SUCO, PGBD3, MYOD1, CALML5, MTHFD1L, ATP2A3,
RNASE8, DNAH2, GRK6, CHRM3, GPATCH8, MLEC, URM1, UBOX5, TLE7, AMN, ZNF721, FLT1, ENTPD6, TNS3, ZNF335, MORC1, NCKAP1, TKT, CDC42BPA, USF3, FBXL18, EIF2AK1, RSPO4, TMSB10, PLEKHJ1,
SPAG8, LUC7L2, BRAT1, PIKFYVE, GRIN2A, DEFB114, CCDC7, ARHGEF18, RNF31, CSPP1, ACVR2B, PRSS35, SGCA, IDH2, MED30, HERC5, CHDH, PACS2, HSD17B6, UTF1, LIPA, AP1M2, AP1S3, CHST15, KCNT1,
SETD1A, ADAMTS3, RPUSD4, TMEM95, HAUS3, EXOSC7, TOP1MT, CLDN23, KCNMB3, ZSWIM7, LYNX1-SLURP2, DUSP3, SLC45A3, HOXA3, WFDC3, FGF4, GPX8, SLC15A3, NSUN6, PCYT1A, OSTC, PTPRE, POLR2H, ALKBH3, CCAR2,
AOPEP, FOXN1, SLC66A3, ACTL8, TRGV4, TPM3, TBPL2, C17orf100, LRP2BP, TRPM7, TXNDC2, ACER3, NRARP, ZNF655, PRRC2B, RIN1, SPTAN1, C8B, JAKMIP3, NOG, XK, SHOC1, FOXD1, UBE4A, PPP1R35,
FAM76A, SLC43A3, LRRC8B, TERB1, SPTB, PRELID2, TOP3B, GINS1, ARHGEF38, HPS5, C19orf84, SPPL3, COX18, BANF1, CTNNBL1, PRRC1, CDK13, OSCP1, PRR5, ZBTB25, TEAD2, CDK5RAP1, CEBPA, ZNF101, EOMES,
EIF3G, COG2, PSMG2, SSTR1, PCDHB4, MOCS1, ZNF853, RBM12, RCN2, PRKX, NUDT11, TOMM70, KDM4D, SERP2, DNAJC24, UBAP1, MEX3A, ANKHD1-EIF4EBP3, ACRV1, SRF, SAMD8, NEK7, SERTAD3, CIROZ, FDPS,
CPQ, ZBED4, PTPRH, SGO2, SARS1, IRF6, HIBCH, ITPR1, PHF13, CWC22, SAXO4, TK1, TRAPPC14, ZNF625-ZNF20, H2AC20, CALML4, PFN4, DYRK2, H1-0, FBXL13, VIL1, IFITM5, DGKA, GLDN, ACSL3,
ADIRF, ADCY7, ADPRS, CDK9, ZNF250, EIF4EBP3, MTG1, MSX1, NCMAP, PTPRM, RAP2A, HSF2, TRIM72, KCNG2, EXOSC8, SP2, ZNF84, FOS, ALOX15, JPT2, LACC1, KCNH4, DBF4B, BSCL2, SIL1,
FOXA1, H2BC5, KRTAP12-3, CTCFL, RETREG2, FOXRED2, ATXN3, ODR4, RNF215, ZP3, PLK4, ZNF607, ACER2, ZFPM2, CERS4, FFAR1, PRRX2, LAT2, SLC27A5, MIEF1, SLC2A5, NAGA, ANP32E, FUT6, PAAF1,
SLC13A2, RABGGTA, GALNT7, USP43, S100P, PLA2G7, AKR7L, CCDC90B, GPT2, ZFP14, LOC102724594, MFF, SETD2, SYT7, LRIT1, WFS1, ORC2, CCSAP, DUOX1, SARM1, MAGEH1, CCDC93, ZSCAN12, TXNDC5, PPP2R1A,
GLTPD2, CCDC146, MVK, LIMS1, COQ8B, ZFYVE26, FCGRT, CDH11, SARAF, CDC20, ZNF608, ADAMTS17, NAPA, TPGS2, LACTBL1, TLL1, ARHGEF1, ZMPSTE24, PALM3, MAP6, TRIM21, NRGN, LCNL1, HYKK, CCDC6,
KCNA4, VMA22, GCLM, SARNP, UVRAG, USP49, EBF2, BLM, KL, EP400P1, ERBB2, KLHL23, CEP19, EML4, LRRC55, INTS4, KIF17, IFT140, TYROBP, TLE4, GNAI1, GLIPR1L1, FBXO30, CERS1, ACTR1B,
ITGB8, NMB, LRRC41, SERINC1, TEX14, SNPH, TACR1, ZDHHC19, SDCBP2, MTSS1, SMIM14, DCAF4L2, ZNF384, LARP1, PERM1, ACSM5, TTC33, POLR3C, SCCPDH, C20orf144, SLC5A3, ZNF324B, SAR1A, PLCXD2, DLGAP4,
YIPF5, CPLX3, DENND5B, SLC67A2, PCDHA12, EFNA3, SUGT1, PCDH19, MCOLN3, KMT2A, SRR, CAMK1D, CLP1, HTR3C, ZFPL1, ATP5PD, TMC7, NPTXR, SLC25A45, TUT4, GLS2, SLC20A1, PFAS, MFAP3, MC1R,
DPRX, KLK13, RNF220, CRYZL1, PI4KB, RIGI, LRRC34, ZNF804A, MIGA1, SIRT1, FGF18, EGFR, MMP23B, ZNF835, CD3G, SFTPA2, SIPA1L2, H1-10, ZNF746, STYXL1, SLC25A29, DPYSL3, GLB1L3, STK3, TRAV8-4,
GK, TRIM52, CCDC61, SLC25A47, ALDH4A1, CAV3, KLHDC1, ZFAND3, MAPKAPK5, AFG2B, NMUR1, SLC16A11, MOGAT1, TMEM247, SLC27A2, ANKRD52, MRPL40, FAT4, TLR3, GLT1D1, PPP2R5E, ZNF587B, SPP1, GLT8D2, CLDN14,
PGM2L1, AKAP13, SEMA4A, DDX59, TOX4, PPM1K, NEDD8-MDP1, MRS2, SPRED1, OVCA2, EDNRA, CDC37L1, OLFML2B, SLC26A8, TMSB15B, NOL8, PADI2, MATN1, POLR2B, CNDP1, CFAP77, TFR2, LYSMD4, SSC4D, MFGE8,
NR4A2, AEN, UBIAD1, WASHC5, DIP2B, RAG2, BICDL1, WNT2, ZNF780A, CNTRL, REN, SPATA20, FXR2, SERPINE1, EPX, CREBZF, OPN4, FREM2, COLEC12, SNAP23, LPCAT4, UAP1L1, ABCA7, C1orf232, DDX42,
OTOS, ACOT8, PAX6, EPOR, TSNARE1, TSR2, RPL31, PPIL2, ZKSCAN3, KCNA6, AQP2, DDX56, STOX2, GNG12, DCAF13, NEURL1, FUZ, GABRE, DEAF1, ALDH2, FKBP10, ZNF534, ENO4, DDX41, MAN2B1,
SS18, HR, DCUN1D4, HNF4A, GGA3, TGFB1I1, FUOM, PDCD4, HTRA2, ZC3H8, GPATCH1, EXOC7, H2AJ, INS, HBD, SAP30L, NPAS2, PSAPL1, BTF3, CORO1C, EMID1, KIN, RTN3, N4BP2L2, ARF3,
CIMIP2A, PIK3R3, HMG20B, GUSB, CCL19, FOXL2NB, SCP2, TRDV2, ERFL, JPH2, SLC25A39, PTCHD1, IFT74, CENPO, RAB30, LUC7L, KCNJ9, KRTAP10-10, LIN28A, EIF3B, GHRL, RAB4B, CLIC4, MRPS10, COA7,
CRMP1, GSTM5, FEM1B, SNRK, RPS14, MMP9, MFSD12, JADE1, RPS29, ATP2C1, MAP3K1, SAMD10, LDHC, KBTBD4, ANP32A, JRK, CEBPE, CLIC6, RPL13, DYNLT4, DCST2, ONECUT3, RIBC2, SCNN1A, ANKRD10,
ZNF488, HPR, UCP3, SZT2, BCORL1, PIDD1, PSMD9, DNM3, RMDN1, SMIM19, YY1, CALY, CHST2, PMAIP1, DET1, STAT5B, MLF2, THBS3, EMILIN3, GLG1, IRF8, C11orf16, AFG3L2, ABHD16B, SAMM50,
SUPT20H, SLC25A48, FAM186B, AMPD3, NBAS, TMEM126A, NUCB1, KCNS2, IFT38, MYMX, PRKG1, GEM, JAM2, MCOLN1, CST3, ZMIZ1, BBS1, LRRTM1, NETO1, TOP3A, CCNB1IP1, IMP3, HEATR5A, TOR4A, ACSM3,
LOC112694756, CAPG, DUS4L, CLEC4G, KLF7, DMC1, NSMCE4A, SPA17, PRSS55, TSPAN10, ABCA3, MAP3K9, KREMEN1, MMD, ESRRG, APPL1, NFATC1, PSMD1, CLPSL1, ROBO3, MYDGF, CLEC3B, GPS1, MRPL52, AZI2,
DMRT2, BCL3, CLIP2, STIMATE-MUSTN1, ANKRD28, SUPT6H, TMED6, TUBA3C, CXCL5, TEX56P, GFM1, IGLV1-47, RAG1, BARHL2, NRN1, CCNJ, MYO15B, VWA3B, RPL27, ST6GALNAC4, HOXC4, PSEN1, CLEC17A, HEATR5B, ERLIN2,
TLN2, ZNF830, AQP3, NDUFB4, GTF2H3, CBFB, CDC42EP2, FAM234A, EXOC4, GJC3, KCNE2, DDB2, RALGPS1, TTPAL, HACD1, PRSS23, KCNK1, CLCN4, CD3D, PRPS1, HAP1, PI4K2A, ARIH2OS, IGLV4-69, IQSEC1,
SWI5, LRP11, KCNK16, FRMD5, PRSS48, HOXB1, NXT1, DNAL1, C1orf94, USP30, SMIM22, PPP3CB, SMAD1, ANTXR2, TRH, VWC2, PEG10, PANK3, SLC16A5, CHRAC1, DPF1, C16orf96, HIF1A, SIGLECL1, GATA1,
RAD54L2, RANGAP1, WDSUB1, RSF1, HTD2, LCK, ATCAY, SOWAHB, IL11RA, ARPC5, NHERF1, RAD51AP1, PI16, RFNG, SSR4, LURAP1L, PCMTD1, RNF170, CARM1, KIAA1191, CEP63, KIF20A, USP6NL, VAMP8, UNCX,
HMGXB4, TLR2, FAM229A, ULBP2, PLAGL1, MAP1B, RBM17, MMADHC, DRG1, NAA35, STAT5A, TIFAB, HACD3, OSBPL11, EIF1AX, OLFML3, OASL, ACSS2, ACTL6B, ACKR2, PTPRCAP, HYDIN, TBK1, SLC5A2, COIL,
AAMDC, CCL13, ZNF839, WHRN, NRP2, SLC11A2, PLOD3, DEDD, ZNF233, MAK, PAPOLB, KCNH2, ZNF738, PVR, LYPD2, EWSR1, GLB1, GP1BA, CMBL, AGO1, RNF40, ISCU, ZNF19, FAM81A, NME2,
SETD6, TMEM240, SCG3, SKA3, TM9SF3, KRT18, PTGER3, RFX7, FAU, GLRA3, TMEM72, PROSER2, CPT1B, AOX1, PRKAA2, TIPE2, ACTRT2, PATJ, LSP1, WDR38, SMCR8, VAX2, DES, STXBP6, PEBP1,
INO80C, MSANTD2, KPNA2, PARP1, TMUB1, MCM3AP, DHX8, DRG2, RPS28, LMTK3, CILP2, GIN1, PTPRK, TLR10, MAPK1, MRPS33, DNA2, TMEM217, OR3A2, MBLAC1, SESTD1, RFC3, TBC1D12, CD5, TNFRSF8,
PSMC6, NODAL, ANKRD33, PLAG1, ZNF439, BRD7, LASP1, PRDX6, LNP1, ANAPC15, GREB1L, CCK, RBM28, SLFNL1, TDP1, C2CD4B, PNOC, EVA1C, ZBTB8B, OGA, NAA38, KDSR, YLPM1, PHPT1, ZNF790,
PSMD7, COBL, CCDC138, LMBR1L, CWH43, SFT2D1, ARL6IP4, ZNF385A, PCDHA3, KLHDC7B, ANKRA2, SPATA13, FSIP1, NTF4, CLDN2, ALPP, FOXK1, MDN1, CREB3, H2BC12, RTN2, PRR7, ARID4A, PRPF18, ABHD17A,
TOR2A, CNOT1, KARS1, TMIGD2, CPT1A, ADRA1D, TRAV18, TMCO4, CTXND1, FASTK, SCN4A, SIPA1, EIF2B1, ADGRL2, CHLSN, CIBAR2, H1-8, LATS1, NINJ1, ISL1, ATP2B1, RRAGA, BIVM-ERCC5, TMEM80, ZMAT5,
P4HA2, PRM3, TAF4B, SP5, NKAIN3, PPP1CC, FH, NUDT1, RPRML, ITGA8, JAZF1, MED12, C9orf43, ZMIZ2, GRB14, STKLD1, LRRCC1, ZNF75D, GPALPP1, FMR1, CCR9, ZC3H12C, CCDC32, ANKRD27, ACE,
ZNF264, STON2, REX1BD, PIGS, ABTB3, TMEFF1, CST9, NUP43, S100A5, NFKBIZ, SPRYD3, ATG16L2, GRK3, TMEM198, PGPEP1, LCE1E, PCDH8, NEK8, ANKLE2, SMLR1, IL36R, IRX3, GNB3, GML, CDS2,
TBP, LRRTM3, OXCT1, CDC6, CFAP97D2, TMEM121B, GLRX3, RBM18, TOGARAM2, MAGOHB, FLYWCH1, PLXNA4, MAP4, CACNG8, MAST3, RAB21, GTF3C5, GLTP, CCDC8, LRGUK, IFT80, ZNF485, MARCHF8, SLC25A33, SH3GL2,
NDUFA10, HSPB6, MLLT11, EPB41L5, METTL21A, FAH, FRK, PSMD12, TRIL, CCDC124, MAEA, TEAD4, AMN1, TTC9, AP2S1, SLC6A12, KRTAP5-9, TLX2, SMIM1, PRPF3, CDC25B, EIF3M, DYNLL2, TEDC2, SLC10A2,
HMGN3, APC, NRSN1, TIAM1, EIF5B, C14orf132, AKAP19, LY86, RNF11, DEFB136, RFX8, SPAG1, MRPL15, NDUFAF1, CATIP, TKFC, IQCB1, SERTAD4, PCDH17, AP1S2, COMMD6, DENND1B, ZNF670, FAAP20, PPP1R8,
NME7, PLIN2, FCHO2, CCDC167, FAM177B, PKD1L2, TNNI3K, MORC2, PDE9A, SEC63, DEFA6, DMGDH, FNBP1L, TSLIG1, CPS1, IL1RAP, RTL8A, CEACAM8, ZFYVE9, CALM3, RESF1, NGDN, ZRANB3, RFT1, TMEM245,
DISC1, CLVS2, PSKH2, SIRPG, MZT2A, LINC03041, P2RY6, BCL2L13, COPZ1, WDR17, WDR76, TOM1, TSPYL2, GGA1, BRCC3, ADAP1, CCDC3, CHP1, HCN1, SERPINA12, KHDRBS2, DEF8, UBE2S, HOXD12, BATF3,
ZNF43, MAP2K1, CLPP, TDRP, HCCS, CHST7, ABCD1, PURG, RBPJL, TFE3, UMODL1, GRID1, RFPL3S, HECW2, MRPL44, SLC17A8, MAFK, TWSG1, XXYLT1, FNDC10, ATAD2B, FUBP1, EFHD2, ASTN1, PITHD1,
AMER1, CIITA, SBDS, PRR16, SRSF10, F2R, NCKAP5, UPK2, SLC17A9, MUC12, OTOP2, PNPLA6, SLIT1, B3GNT2, ASXL3, CARTPT, ZNF773, COL9A3, NUDT5, PCID2, PFKFB3, USHBP1, ANLN, KRT74, NEK2,
NACC2, CITED2, POFUT3, THOC7, XPO5, EZR, DOCK11, SYT3, PNLDC1, NPPA, ARL5B, CERS2, PCTP, EN1, FBXO34, DOCK6, ZNRD2, SEMA6A, CDC25C, CHIT1, MAD2L1, AFMID, CLASP1, NCEH1, RNF138,
TRMT1L, CCDC50, RAP1GDS1, GRIFIN, CPD, INCENP, SNAI1, CFP, TYW2, SAXO1, STMP1, C4orf33, TUBB4A, ANAPC16, ZNF185, TEX36, ZAR1L, CARF, KCNA10, RABL3, CCBE1, ZFYVE19, GSPT1, ADCY2, PHF2,
PLEKHB2, ROPN1L, DHX38, SMOC1, IGLJ4, TRAV40, MID1IP1, ACADS, TMEM243, MPPED2, MT4, TTC39A, IL2RB, DCANP1, ORAI1, DIO1, HSDL1, TM9SF2, C2CD3, ETV3L, HSPA4L, TNPO2, AQP8, S100B, ZNF382,
ZNF219, SEMA5A, SFXN2, ZCCHC4, LTN1, LAMB2
